Organism: Homo sapiens
Source: Harmonizome dataset DisGeNET Gene-Disease Associations
Set type: disease
Association: gene-disease associations curated from genetic association studies
Measurement: genetic association by data aggregation from genome-wide association and other genetic association studies

Genes (85):
- RNF113A (ring finger protein 113A)
- CXCL6 (C-X-C motif chemokine ligand 6)
- IARS2 (isoleucyl-tRNA synthetase 2, mitochondrial)
- TUBB6 (tubulin beta 6 class V)
- PPARG (peroxisome proliferator activated receptor gamma)
- ITGAX (integrin subunit alpha X)
- NOD2 (nucleotide binding oligomerization domain containing 2)
- TGFB1 (transforming growth factor beta 1)
- BRD1 (bromodomain containing 1)
- CCR1 (C-C motif chemokine receptor 1)
- IL17A (interleukin 17A)
- SMN2 (survival of motor neuron 2, centromeric)
- ITGAL (integrin subunit alpha L)
- SOCS3 (suppressor of cytokine signaling 3)
- LEF1 (lymphoid enhancer binding factor 1)
- GTF2H5 (general transcription factor IIH subunit 5)
- TP63 (tumor protein p63)
- KLF4 (KLF transcription factor 4)
- BTNL2 (butyrophilin like 2)
- GTF2E2 (general transcription factor IIE subunit 2)
- IL10 (interleukin 10)
- REG4 (regenerating family member 4)
- FOXE3 (forkhead box E3)
- SLC11A1 (solute carrier family 11 member 1)
- RNF125 (ring finger protein 125)
- THBS1 (thrombospondin 1)
- CKAP4 (cytoskeleton associated protein 4)
- TLR4 (toll like receptor 4)
- IFNG (interferon gamma)
- IL12A (interleukin 12A)
- CXCL8 (C-X-C motif chemokine ligand 8)
- ESR1 (estrogen receptor 1)
- UVRAG (UV radiation resistance associated)
- AFG3L2 (AFG3 like matrix AAA peptidase subunit 2)
- ITGB2 (integrin subunit beta 2)
- ERCC2 (ERCC excision repair 2, TFIIH core complex helicase subunit)
- GJB2 (gap junction protein beta 2)
- RO60 (Ro60, Y RNA binding protein)
- HLA-B (major histocompatibility complex, class I, B)
- PAX6 (paired box 6)
- B2M (beta-2-microglobulin)
- ATN1 (atrophin 1)
- LBR (lamin B receptor)
- EGF (epidermal growth factor)
- MEFV (MEFV innate immunity regulator, pyrin)
- SCN8A (sodium voltage-gated channel alpha subunit 8)
- MMP9 (matrix metallopeptidase 9)
- ERCC3 (ERCC excision repair 3, TFIIH core complex helicase subunit)
- GSN (gelsolin)
- MUC5AC (mucin 5AC, oligomeric mucus/gel-forming)
- NLRP3 (NLR family pyrin domain containing 3)
- PBK (PDZ binding kinase)
- NLRP1 (NLR family pyrin domain containing 1)
- FAM111A (FAM111 trypsin like peptidase A)
- UBAC2 (UBA domain containing 2)
- SPHK1 (sphingosine kinase 1)
- SERPING1 (serpin family G member 1)
- SSB (small RNA binding exonuclease protection factor La)
- ERAP1 (endoplasmic reticulum aminopeptidase 1)
- TLR2 (toll like receptor 2)
- C4A (complement C4A (Chido/Rodgers blood group))
- IL4 (interleukin 4)
- ZMPSTE24 (zinc metallopeptidase STE24)
- RPE65 (retinoid isomerohydrolase RPE65)
- SYMPK (symplekin scaffold protein)
- TBCE (tubulin folding cofactor E)
- SMN1 (survival of motor neuron 1, telomeric)
- STAT4 (signal transducer and activator of transcription 4)
- SFRP1 (secreted frizzled related protein 1)
- HLA-DRB1 (major histocompatibility complex, class II, DR beta 1)
- IL23R (interleukin 23 receptor)
- IL6 (interleukin 6)
- MAB21L1 (mab-21 like 1)
- CST4 (cystatin S)
- ADSS1 (adenylosuccinate synthase 1)
- IL1A (interleukin 1 alpha)
- AIRE (autoimmune regulator)
- LMNA (lamin A/C)
- IL18 (interleukin 18)
- TNF (tumor necrosis factor)
- SCN9A (sodium voltage-gated channel alpha subunit 9)
- FAS (Fas cell surface death receptor)
- MPLKIP (M-phase specific PLK1 interacting protein)
- KLRC4 (killer cell lectin like receptor C4)
- TRIM21 (tripartite motif containing 21)

Set: Keratoconjunctivitis Sicca
Link: https://www.disgenet.org/browser/0/1/0/C0022575
